# oral squamous cell carcinoma

Organism: Mus musculus
Source: Alliance of Genome Resources disease annotations
Evidence codes: IEA electronic annotation

An oral cavity cancer that has material basis in squamous cells.

Associated genes (102):
- Rad21 (RAD21 cohesin complex component): marker via orthology, IEA based on RAD21 (Hsa)
- Slc7a5 (solute carrier family 7 (cationic amino acid transporter, y+ system), member 5): marker via orthology, IEA based on SLC7A5 (Hsa)
- Axin1 (axin 1): marker via orthology, IEA based on AXIN1 (Hsa)
- Mir20a (microRNA 20a): marker via orthology, IEA based on MIR20A (Hsa)
- Ttr (transthyretin): marker via orthology, IEA based on TTR (Hsa)
- Gapdhrt (glyceraldehyde-3-phosphate dehydrogenase, retrotransposed): marker via orthology, IEA based on Gapdh (Rno)
- Bcl2l1 (BCL2-like 1): marker via orthology, IEA based on BCL2L1 (Hsa)
- Gapdh (glyceraldehyde-3-phosphate dehydrogenase): marker via orthology, IEA based on Gapdh (Rno)
- Gstm2 (glutathione S-transferase, mu 2): implicated via orthology, IEA based on GSTM1 (Hsa)
- Erbb4 (erb-b2 receptor tyrosine kinase 4): marker via orthology, IEA based on ERBB4 (Hsa)
- Cdkn1a (cyclin dependent kinase inhibitor 1A): marker via orthology, IEA based on CDKN1A (Hsa) | implicated via orthology, IEA based on CDKN1A (Hsa)
- Gsk3b (glycogen synthase kinase 3 beta): implicated via orthology, IEA based on GSK3B (Hsa)
- Ddr2 (discoidin domain receptor family, member 2): implicated via orthology, IEA based on DDR2 (Hsa)
- Mcph1 (microcephaly, primary autosomal recessive 1): marker via orthology, IEA based on MCPH1 (Hsa)
- Plau (plasminogen activator, urokinase): marker via orthology, IEA based on PLAU (Hsa)
- Cdh1 (cadherin 1): marker via orthology, IEA based on CDH1 (Hsa)
- Pten (phosphatase and tensin homolog): marker via orthology, IEA based on PTEN (Hsa)
- Cbx2 (chromobox 2): marker via orthology, IEA based on CBX2 (Hsa)
- Aldh1a1 (aldehyde dehydrogenase family 1, subfamily A1): marker via orthology, IEA based on ALDH1A1 (Hsa)
- Clptm1l (CLPTM1-like): implicated via orthology, IEA based on CLPTM1L (Hsa)
- Daxx (Fas death domain-associated protein): implicated via orthology, IEA based on DAXX (Hsa)
- Skp2 (S-phase kinase-associated protein 2): marker via orthology, IEA based on SKP2 (Hsa)
- Fat1 (FAT atypical cadherin 1): implicated via orthology, IEA based on FAT1 (Hsa)
- Brinp2 (bone morphogenic protein/retinoic acid inducible neural-specific 2): implicated via orthology, IEA based on BRINP2 (Hsa)
- Trp53 (transformation related protein 53): implicated via orthology, IEA based on TP53 (Hsa)
- Il2 (interleukin 2): implicated via orthology, IEA based on IL2 (Hsa)
- Mir221 (microRNA 221): implicated via orthology, IEA based on MIR221 (Hsa)
- Barhl2 (BarH like homeobox 2): marker via orthology, IEA based on BARHL2 (Hsa)
- Tet2 (tet methylcytosine dioxygenase 2): marker via orthology, IEA based on TET2 (Hsa)
- Naip1 (NLR family, apoptosis inhibitory protein 1): marker via orthology, IEA based on NAIP (Hsa)
- Tert (telomerase reverse transcriptase): implicated via orthology, IEA based on TERT (Hsa)
- Gapdhrt2 (glyceraldehyde-3-phosphate dehydrogenase, retrotransposed 2): marker via orthology, IEA based on Gapdh (Rno)
- Camk2n1 (calcium/calmodulin-dependent protein kinase II inhibitor 1): marker via orthology, IEA based on CAMK2N1 (Hsa)
- Cyp1a1 (cytochrome P450, family 1, subfamily a, polypeptide 1): implicated via orthology, IEA based on CYP1A1 (Hsa)
- Mthfr (methylenetetrahydrofolate reductase): implicated via orthology, IEA based on MTHFR (Hsa)
- Gstm3 (glutathione S-transferase, mu 3): implicated via orthology, IEA based on GSTM1 (Hsa)
- Il1b (interleukin 1 beta): marker via orthology, IEA based on Il1b (Rno)
- Egfr (epidermal growth factor receptor): marker via orthology, IEA based on EGFR (Hsa)
- Serpine1 (serine (or cysteine) peptidase inhibitor, clade E, member 1): marker via orthology, IEA based on SERPINE1 (Hsa)
- Ptpn13 (protein tyrosine phosphatase, non-receptor type 13): marker via orthology, IEA based on PTPN13 (Hsa)
- Mir222 (microRNA 222): marker via orthology, IEA based on MIR222 (Hsa) | implicated via orthology, IEA based on MIR222 (Hsa)
- Il13ra2 (interleukin 13 receptor, alpha 2): marker via orthology, IEA based on IL13RA2 (Hsa)
- Atp6v1c1 (ATPase, H+ transporting, lysosomal V1 subunit C1): marker via orthology, IEA based on ATP6V1C1 (Hsa)
- Birc5 (baculoviral IAP repeat-containing 5): marker via orthology, IEA based on BIRC5 (Hsa)
- Dnmt3b (DNA methyltransferase 3B): implicated via orthology, IEA based on DNMT3B (Hsa) | marker via orthology, IEA based on DNMT3B (Hsa)
- Arpc1b (actin related protein 2/3 complex, subunit 1B): marker via orthology, IEA based on ARPC1B (Hsa)
- Mir155 (microRNA 155): marker via orthology, IEA based on MIR155 (Hsa)
- Cyp24a1 (cytochrome P450, family 24, subfamily a, polypeptide 1): implicated via orthology, IEA based on CYP24A1 (Hsa)
- Naip7 (NLR family, apoptosis inhibitory protein 7): marker via orthology, IEA based on NAIP (Hsa)
- Birc3 (baculoviral IAP repeat-containing 3): marker via orthology, IEA based on BIRC3 (Hsa)
- Naip2 (NLR family, apoptosis inhibitory protein 2): marker via orthology, IEA based on NAIP (Hsa)
- Azgp1 (alpha-2-glycoprotein 1, zinc): marker via orthology, IEA based on AZGP1 (Hsa)
- Il10 (interleukin 10): implicated via orthology, IEA based on IL10 (Hsa)
- Ptgis (prostaglandin I2 (prostacyclin) synthase): marker via orthology, IEA based on PTGIS (Hsa)
- Flt3 (FMS-like tyrosine kinase 3): marker via orthology, IEA based on FLT3 (Hsa)
- Fgfr3 (fibroblast growth factor receptor 3): implicated via orthology, IEA based on FGFR3 (Hsa)
- Met (met proto-oncogene, receptor tyrosine kinase): marker via orthology, IEA based on MET (Hsa)
- Ccl12 (C-C motif chemokine ligand 12): implicated via orthology, IEA based on CCL2 (Hsa)
- Axin2 (axin 2): implicated via orthology, IEA based on AXIN2 (Hsa) | marker via orthology, IEA based on AXIN2 (Hsa)
- Hp (haptoglobin): marker via orthology, IEA based on HP (Hsa)
- Ccr2 (C-C motif chemokine receptor 2): implicated via orthology, IEA based on CCR2 (Hsa)
- Ctnnd1 (catenin delta 1): marker via orthology, IEA based on CTNND1 (Hsa)
- Dock6 (dedicator of cytokinesis 6): marker via orthology, IEA based on DOCK6 (Hsa)
- Plcg1 (phospholipase C, gamma 1): marker via orthology, IEA based on PLCG1 (Hsa)
- Calr (calreticulin): marker via orthology, IEA based on CALR (Hsa)
- Kmt2d (lysine (K)-specific methyltransferase 2D): marker via orthology, IEA based on KMT2D (Hsa)
- Junb (jun B proto-oncogene, AP-1 transcription factor subunit): marker via orthology, IEA based on JUNB (Hsa)
- Rela (Rela proto-oncogene, NFKB subunit): marker via orthology, IEA based on RELA (Hsa)
- Birc2 (baculoviral IAP repeat-containing 2): marker via orthology, IEA based on BIRC2 (Hsa)
- Bhlhe41 (basic helix-loop-helix family, member e41): marker via orthology, IEA based on BHLHE41 (Hsa)
- Agap2 (ArfGAP with GTPase domain, ankyrin repeat and PH domain 2): marker via orthology, IEA based on AGAP2 (Hsa)
- Cyp2e1 (cytochrome P450, family 2, subfamily e, polypeptide 1): implicated via orthology, IEA based on CYP2E1 (Hsa)
- Fgfr4 (fibroblast growth factor receptor 4): implicated via orthology, IEA based on FGFR4 (Hsa)
- Ddr1 (discoidin domain receptor family, member 1): marker via orthology, IEA based on DDR1 (Hsa)
- Gstp3 (glutathione S-transferase pi 3): marker via orthology, IEA based on GSTP1 (Hsa)
- Ada (adenosine deaminase): marker via orthology, IEA based on ADA (Hsa)
- Mir187 (microRNA 187): marker via orthology, IEA based on MIR187 (Hsa)
- Prdx2 (peroxiredoxin 2): marker via orthology, IEA based on PRDX2 (Hsa)
- Naip5 (NLR family, apoptosis inhibitory protein 5): marker via orthology, IEA based on NAIP (Hsa)
- Wnt11 (WNT family member 11): implicated via orthology, IEA based on WNT11 (Hsa)
- Atm (ataxia telangiectasia mutated): marker via orthology, IEA based on ATM (Hsa)
- Gstp2 (glutathione S-transferase, pi 2): marker via orthology, IEA based on GSTP1 (Hsa)
- Chaf1b (chromatin assembly factor 1, subunit B): marker via orthology, IEA based on CHAF1B (Hsa)
- Fosl2 (fos-like antigen 2): marker via orthology, IEA based on FOSL2 (Hsa)
- Naip6 (NLR family, apoptosis inhibitory protein 6): marker via orthology, IEA based on NAIP (Hsa)
- Tnf (tumor necrosis factor): marker via orthology, IEA based on Tnf (Rno)
- Gstp1 (glutathione S-transferase, pi 1): marker via orthology, IEA based on GSTP1 (Hsa)
- Sox2 (SRY (sex determining region Y)-box 2): marker via orthology, IEA based on SOX2 (Hsa)
- Ccl2 (C-C motif chemokine ligand 2): implicated via orthology, IEA based on CCL2 (Hsa) | marker via orthology, IEA based on Ccl2 (Rno)
- Jun (Jun proto-oncogene, AP-1 transcription factor subunit): marker via orthology, IEA based on JUN (Hsa)
- Gstm6 (glutathione S-transferase, mu 6): implicated via orthology, IEA based on GSTM1 (Hsa)
- Ezh2 (enhancer of zeste 2 polycomb repressive complex 2 subunit): implicated via orthology, IEA based on EZH2 (Hsa) | marker via orthology, IEA based on EZH2 (Hsa)
- Cdc73 (cell division cycle 73, Paf1/RNA polymerase II complex component): marker via orthology, IEA based on CDC73 (Hsa)
- Bst2 (bone marrow stromal cell antigen 2): marker via orthology, IEA based on BST2 (Hsa)
- Arid2 (AT-rich interaction domain 2): marker via orthology, IEA based on ARID2 (Hsa)
- Mir31 (microRNA 31): marker via orthology, IEA based on MIR31 (Hsa)
- Erbb2 (erb-b2 receptor tyrosine kinase 2): marker via orthology, IEA based on ERBB2 (Hsa)
- Gstm1 (glutathione S-transferase, mu 1): implicated via orthology, IEA based on GSTM1 (Hsa)
- H2ax (H2A.X variant histone): marker via orthology, IEA based on H2AX (Hsa)
- Aldh1a7 (aldehyde dehydrogenase family 1, subfamily A7): marker via orthology, IEA based on ALDH1A1 (Hsa)
- Il6 (interleukin 6): marker via orthology, IEA based on IL6 (Hsa)
- Abl1 (Abl proto-oncogene 1, non-receptor tyrosine kinase): implicated via orthology, IEA based on ABL1 (Hsa)

Identifier: DOID:0050866
Synonyms: mouth squamous cell carcinoma; OSCC
Parent terms: is a oral cavity cancer; is a Aerodigestive Tract Squamous Cell Carcinoma
